FLVCR2 (Homo sapiens): relations recorded in curated interaction databases

FLVCR2 interacts with EPN1 (IntAct/BioGRID) [PMID 28514442, 33961781]; NXF1 (BioGRID) [PMID 22658674]; SHMT2 (BioGRID) [PMID 22658674].